microRNA: hsa-miR-1255a
Species: Homo sapiens
Database: DIANA-TarBase v9

Targets supported by HITS-CLIP (268):
AAK1, ABHD3, ABL1, ACBD3, ADGRV1, AFF4, ANKH, ANXA7, APH1A, ARHGEF39, ARID1A, ARID4B, ARK2N, ARL2, ARPC5, ATAD1, ATG9A, ATP11A, ATP13A1, ATP1A1, ATP6V0B, ATP6V0E1, BIRC6, BLTP2, BMI1,
BRI3BP, BTG1, CAMKK2, CAMSAP2, CBX5, CCDC6, CCND3, CCNL1, CCT3, CCT5, CD44, CDC27, CDC42BPA, CDC50A, CDH23, CELSR2, CHD1, CIAO2A, CLN6, CLTC, CNIH1, CNNM1, COMMD3-BMI1, COMTD1, COPS2,
CPEB3, CSDE1, CTDSP2, CTSL, DCPS, DCUN1D4, DDX21, DDX3X, DDX52, DEPDC1B, DHX9, DIAPH1, DIPK1B, DISP3, DMXL2, DNAJB9, DST, DTX1, DUSP10, DUSP5, E2F7, EFNA1, EGFLAM, EIF3D, EIF3L,
EIF4G2, EMP3, ENSG00000111780, ENSG00000254692, ENSG00000259522, ENSG00000285505, ENSG00000290315, EPDR1, ERLIN1, ETV3, FAF1, FANCI, FBXL20, FBXW11, FLVCR1, FOXN2, GATAD2B, GATC, GLTP, GLUL, GPATCH8, GPR137C, H2BC8, H4C9, HELZ,
HFE, HIPK3, HSPA8, IGBP1, IGF1R, IL6R, IQSEC2, ITPRID2, ITPRIPL2, KDM1B, KDM2A, KLHL13, KMT2A, KMT2C, KMT2D, LARP1, LGR4, LNPEP, LRFN4, LRP10, LRP5, LRRC8A, MANSC1, MAP3K7, MAP3K9,
MBNL3, MCM10, MDM2, MEMO1, MIER1, MIGA1, MKNK2, MLXIP, MORF4L1, MTA1, MTMR6, MVD, MYCBP2, NBEAL2, NCKIPSD, NFAT5, NFIX, NIBAN2, NMT1, NONO, NR2F1, NR3C1, NRIP1, NUFIP2, OBSCN,
OGA, ORC2, PANK3, PCNX1, PDCD4, PEDS1, PGK1, PHC3, PIAS3, PIEZO2, PLAG1, PLOD2, PLPP6, PLXNB2, PMAIP1, POLE, POMP, PPP2R2A, PPP6C, PRDM2, PRDX6, PRKDC, PROS1, PRPF8, PRRC2C,
PTBP2, PTPRM, PWWP2A, RAB2A, RABAC1, RAP2C, RBMS1, RDH10, REL, RGS2, RIF1, RNF146, RORC, RPA3, RPAP3, SAR1A, SARS1, SCAF11, SCD, SEC22C, SETD1B, SETD2, SF3B4, SGO1, SLC16A4,
SLC20A1, SLC26A6, SLC38A5, SLC4A2, SLC6A9, SLC7A1, SLC7A5, SLC9A6, SLCO3A1, SNAI2, SP1, SPIN1, SRPRA, SRSF3, STT3B, STX12, SURF4, SYNCRIP, TAF10, TAF4, TBCE, TGFBR2, TLCD3A, TM9SF1, TMED4,
TMED9, TMEM120A, TMEM185A, TMEM263, TMEM47, TMPPE, TMTC3, TPX2, TRAF2, TRAM2, TRIM39, TRIO, TRRAP, TXNIP, UBE2D3, UBE2R2, UBE3B, UBFD1, UBTD2, UBXN2B, UGCG, UGDH, ULK1, UNC13D, USP24,
USP3, USP31, USP5, USP9X, UTRN, VAMP1, VAPA, VCPIP1, VEZT, VSIR, WASF1, ZBTB46, ZBTB5, ZFHX3, ZFX, ZHX1, ZNF107, ZNF703

Targets supported by HITS-CLIP, PAR-CLIP (8):
- IDH1 (isocitrate dehydrogenase (NADP(+)) 1)
- MT-CYB (mitochondrially encoded cytochrome b)
- CEMIP2 (cell migration inducing hyaluronidase 2)
- RHOB (ras homolog family member B)
- TMED7 (transmembrane p24 trafficking protein 7)
- DOLK (dolichol kinase)
- DYNC1H1 (dynein cytoplasmic 1 heavy chain 1)
- LPCAT3 (lysophosphatidylcholine acyltransferase 3)

Targets supported by PAR-CLIP (116):
PRKACB, NDUFAF4, ZNF740, IER3IP1, UNC13B, AFDN, RELL1, SMCR8, NELFCD, CTC1, ELK3, PGAM1, GRPEL1, TSPAN31, MT-ND2, FBN1, HTR1E, R3HDM4, SERP1, DCC, KARS1, L1CAM, MSH4, C6orf120, ULBP2,
CSNK1D, PSMB2, MT-CO2, NPBWR1, UBC, BUD31, MT-ND5, PNRC1, ST3GAL2, SEC11A, PDIA3, KGD4, MLF2, GDF15, ERG28, KIAA1191, DMWD, RPL13, AC253536.7, TNFRSF10B, BCL9L, HSP90B1, MGAT4A, KDM4C, SGMS1,
H3-3B, YTHDC1, RDH11, TNFRSF10D, GNG5, GNPDA1, PLPP3, MYLIP, TRIAP1, EMC6, REPIN1, ENSG00000260272, MT-ND3, MPP2, MT-ND1, SLC45A3, MT-CO1, NDUFB4, PLD3, FERMT3, SH2D4B, TFPI, PLEKHA1, BACC1, PRKAA1,
SARAF, ERP29, REEP3, SIGLEC1, WSB2, ZDHHC9, SNRPD3, RPLP1, COX8A, SOX12, TAF1, ATP5F1C, PROSER3, DYRK1B, SLC35A4, TMEM38A, SREBF2, CCT2, MEGF8, OASL, TCF3, RTL8A, MT-ND4, SPON2, KLF13,
APOM, MT-ATP6, GEMIN4, COX7A2, RPL23A, PRDX3, EIF4B, DHCR24, KDM6B, CCN4, SPRED2, CNOT9, NCOA2, MRFAP1, PIGT, EDEM1
